Organism: Homo sapiens
Source: Rat Genome Database disease ontology annotations
Evidence codes: EXP inferred from experiment; IAGP association of genotype and phenotype

Genes annotated directly (11):
- CCDC39 (coiled-coil domain 39 molecular ruler complex subunit): IAGP from ClinVar PMID:16199547; IAGP from ClinVar PMID:21131972
- CFTR (CF transmembrane conductance regulator): IAGP from ClinVar PMID:10103316; IAGP from ClinVar PMID:10439967; IAGP from ClinVar PMID:10562297; 2 more
- DNAAF1 (dynein axonemal assembly factor 1): IAGP from ClinVar PMID:19944400
- DNAAF11 (dynein axonemal assembly factor 11): IAGP from ClinVar PMID:25741868
- DNAAF19 (dynein axonemal assembly factor 19): IAGP from ClinVar PMID:22581229
- DNAH11 (dynein axonemal heavy chain 11): IAGP from ClinVar PMID:16199547; IAGP from ClinVar PMID:17576681; IAGP from ClinVar PMID:18022865; 1 more
- DNAH5 (dynein axonemal heavy chain 5): IAGP from ClinVar PMID:11788826; IAGP from ClinVar PMID:25741868
- DNAI2 (dynein axonemal intermediate chain 2): EXP from CTD; IAGP from ClinVar; IAGP from OMIM; 4 more
- DRC2 (dynein regulatory complex subunit 2): IAGP from ClinVar PMID:23991085
- OFD1 (OFD1 centriole and centriolar satellite protein): IAGP from ClinVar PMID:16783569
- RSPH4A (radial spoke head component 4A): IAGP from ClinVar PMID:19200523

Disease: primary ciliary dyskinesia 9
A primary ciliary dyskinesia that is characterized by autosomal recessive inheritance with outer dynein arm defect, neonatal respiratory distress, sinusitis, otitis, bronchiectasis, and variable occurence of laterality defects and has material basis in homozygous mutation in the DNAI2 gene on chromosome 17q25.
Identifier: DOID:0110622
Synonyms: CILD9; DNAI2-RELATED CONDITION; primary ciliary dyskinesia 9, with or without situs inversus
Parent terms: is a primary ciliary dyskinesia
